catecholamine biosynthesis
Mus musculus, MouseCyc, ConsensusPathDB

Genes (6):
Th, Ddc, Moxd1, Dbh, Moxd2, Pnmt
